# FBXL19 (F-box and leucine rich repeat protein 19)

Organism: Homo sapiens
Source: ChEA3 tissue library, fibroblast
Content: genes co-expressed with the factor in samples of this tissue

Co-expressed genes (300):
STRN4, EEF2, NACC1, LLGL1, SPINDOC, RABL6, GTF3C1, PRRC2A, BAG6, SCRIB, ATXN7L3, NEURL4, SMG5, SENP3, BRSK1, KDM5C, TRIM28, U2AF2, ZBTB12, MAZ, TAOK2, SCAP, DGKZ, INTS1, PLCG1,
LONP1, FKBP8, CHD4, PBX2, MTA1, SBF1, BCR, CAPN15, REXO1, HIRA, CCAR2, BAHD1, HNRNPL, MTA2, GTPBP1, GOLGA2P7, GLYR1, CLUH, PSMD3, UPF1, GRK2, TCF3, RNF40, TMEM259, FAM171A2,
EHMT2, GCN1, SUPT5H, SCAF1, ARHGAP39, MTOR, LMTK3, NELFB, SMARCD1, DLG4, CALM3, ILF3, PTPA, ARVCF, CSNK1G2, REPIN1, SYMPK, ZNF787, TRAF7, PELP1, AKAP8L, DGCR2, ZNF646, ZNF512B, IRF2BP1,
CELSR3, HCFC1, PTBP1, DDX23, AP3D1, FSCN1, UBA1, TCF20, MAPK8IP1, CARM1, LEMD2, DCAF15, SNRNP70, MARK2, PKN1, KHSRP, MED24, CHD8, POLRMT, PHRF1, DHX37, DBN1, HTT, PRR12, DHX30,
ZBTB7B, STK11, TMEM63B, ZNF205, ADGRL1, EIF4G1, PLCB3, ITM2C, CTB-50L17.10, EPHB4, TBC1D16, YBX1, USP19, SREBF2, ACIN1, SNRNP200, DOT1L, SLC4A2, LPCAT1, FAM131B, SPTAN1, DTX3, AXIN1, PIP4K2B, PES1,
ZNF282, MOGS, NBEAL2, PITPNM1, PRRC2B, PPP1R9B, CACTIN, ZNF687, CTDP1, CPSF1, PPP6R1, RAC3, BTBD2, VARS1, APH1A, EDC4, CEP170B, USF2, KMT2B, USP5, CMTR1, EIF4H, ARFGAP1, ZNF316, PPP1R26,
MEGF8, CDC42BPB, SMARCA4, SPTBN2, UBTF, RP5-1187M17.10, DDB1, PPFIA3, GAK, EVI5L, VARS2, GATAD2A, SMO, ZC3H7B, RBM38, ERF, ZNF48, NOP9, KIFC2, GDI1, SGTA, TRRAP, TTLL12, KLC2, NSMF,
B4GALNT4, WDR6, TELO2, CAD, AP2A1, GANAB, ATP13A2, TMEM250, DIPK1B, POLD1, TRAF4, ARF3, PEX5, MPP2, NECTIN2, CDC34, MFN2, DVL1, CIC, GIGYF1, HNRNPUL1, SLC45A3, PRKCSH, LDB1, PTPRF,
PRPF8, ZNF598, PRPF19, GSK3A, AMBRA1, TMEM94, WDR82, KLHDC3, AGRN, ATXN2L, KIF1A, BLTP2, NUMA1, SND1, KDM1A, HNRNPK, FZR1, MYBBP1A, ANAPC2, FOXK2, CDK16, CAMSAP3, LSM14B, EXOC7, LRFN4,
SF3A2, ERBB2, RPTOR, INO80E, YWHAG, SRRT, CRKL, PTPRS, MAML1, GTF2H4, CEP131, SCAMP5, RCC2, TNPO2, PGAP6, NONO, MAPK8IP3, DDX39B, AFDN, ZNF609, RPS6KA1, TTYH3, RAVER1, ZNF777, PCNX3,
PNPLA6, INPPL1, MID1IP1, RBM15B, FBXO41, POLR1A, HYOU1, LRRC4B, ZSWIM8, RCOR2, EXTL3, TAB1, KLF16, LAPTM4B, TMEM132A, CLPTM1, GIPC1, ATF4, PPP6R2, ZNF653, CASKIN2, ADGRB2, H1-10, NOTCH1, SF3A1,
CPSF7, FOXO4, TBKBP1, MINK1, NOC2L, OBSL1, MEX3A, ADD1, MCM3AP, ARHGEF11, NDOR1, PRMT1, CA11, RNF44, MLEC, BRSK2, CBX2, DHX38, NHSL3, SMCR8, NYAP1, GRAMD1A, NLGN2, MGRN1, GNB1
